pyridoxamine phosphate oxidase activity
Pseudomonas aeruginosa PAO1, Gene Ontology annotations

Catalysis of the reaction: pyridoxamine 5'-phosphate + H2O + O2 = pyridoxal 5'-phosphate + NH4+ + H2O2. This activity can also oxidize pyridoxine 5'-phosphate to pyridoxal 5'-phosphate + H2O2.

Identifier: GO:0004733
Parent terms: is a oxidoreductase activity, acting on the CH-NH2 group of donors, oxygen as acceptor
Aspect: molecular function
Evidence codes: IBA biological aspect of ancestor; IEA electronic annotation

Genes annotated directly (3):
- pdxH (pyridoxine/pyridoxamine 5'-phosphate oxidase): enables, IEA; IBA
- phzG1 (pyridoxamine 5'-phosphate oxidase): enables, IEA; IBA
- phzG2 (pyridoxamine 5'-phosphate oxidase): enables, IEA; IBA
